Organism: Homo sapiens
Source: miEAA, miRPathDB GO Biological process mature

microRNAs (73):
- hsa-let-7g-3p
- hsa-miR-106a-5p
- hsa-miR-125a-5p
- hsa-miR-125b-1-3p
- hsa-miR-125b-5p
- hsa-miR-126-3p
- hsa-miR-128-3p
- hsa-miR-130a-3p
- hsa-miR-130b-3p
- hsa-miR-133b
- hsa-miR-135a-5p
- hsa-miR-135b-5p
- hsa-miR-138-5p
- hsa-miR-141-3p
- hsa-miR-145-5p
- hsa-miR-1469
- hsa-miR-146a-5p
- hsa-miR-148a-3p
- hsa-miR-155-5p
- hsa-miR-15a-5p
- hsa-miR-16-5p
- hsa-miR-17-5p
- hsa-miR-182-5p
- hsa-miR-184
- hsa-miR-18a-5p
- hsa-miR-193a-3p
- hsa-miR-196b-5p
- hsa-miR-199a-5p
- hsa-miR-19a-3p
- hsa-miR-200a-3p
- hsa-miR-200b-3p
- hsa-miR-200c-3p
- hsa-miR-203a-3p
- hsa-miR-204-5p
- hsa-miR-205-5p
- hsa-miR-206
- hsa-miR-20a-5p
- hsa-miR-21-5p
- hsa-miR-214-3p
- hsa-miR-218-5p
- hsa-miR-22-3p
- hsa-miR-221-3p
- hsa-miR-223-3p
- hsa-miR-23a-3p
- hsa-miR-25-3p
- hsa-miR-27a-3p
- hsa-miR-27b-3p
- hsa-miR-296-5p
- hsa-miR-29a-3p
- hsa-miR-29b-3p
- hsa-miR-301a-3p
- hsa-miR-301a-5p
- hsa-miR-301b-3p
- hsa-miR-30a-3p
- hsa-miR-30a-5p
- hsa-miR-30b-5p
- hsa-miR-30c-5p
- hsa-miR-331-3p
- hsa-miR-34a-3p
- hsa-miR-34a-5p
- hsa-miR-34c-5p
- hsa-miR-376c-3p
- hsa-miR-429
- hsa-miR-451a
- hsa-miR-491-5p
- hsa-miR-505-5p
- hsa-miR-518c-3p
- hsa-miR-6826-5p
- hsa-miR-892b
- hsa-miR-9-5p
- hsa-miR-92a-1-5p
- hsa-miR-92a-2-5p
- hsa-miR-96-5p

microRNA set: positive regulation of apoptotic process
